Organism: Mus musculus
Source: MSigDB 2026.2.Mm, BioCarta pathways

Members (11):
- Cd44 (CD44 antigen)
- Itgb1 (integrin beta 1 (fibronectin receptor beta))
- Itgal (integrin alpha L)
- Itgb2 (integrin beta 2)
- Sell (selectin, lymphocyte)
- Selp (selectin, platelet)
- Itga4 (integrin alpha 4)
- Itgam (integrin alpha M)
- Pecam1 (platelet/endothelial cell adhesion molecule 1)
- Icam1 (intercellular adhesion molecule 1)
- Sele (selectin, endothelial cell)

Set: BIOCARTA_MONOCYTE_PATHWAY
Monocyte and its Surface Molecules. Monocytes are a class of phagocytes involved in non-specific immune defense that develop into macrophages. In plasma, monocytes ingest and destroy bacteria, and can form macrophages when they enter the extracellular space in tissues. In addition to the immune protection that monocytes provide, they may contribute to disease states such as arthritis and heart disease through an aberrant immune response. As with other immune cells, the immune function and differentiation of monocytes rely on communication with other cells through cell surface proteins. Cell surface proteins are involved in both interaction and adhesion with other cells and in transducing signals into the cellular interior. The LFA-1 integrin (Leukocyte function-associated molecule 1) is composed of two subunits, CD11a and CD18 and is involved in monocytes adhesion with ICAM-1 endothelial cells. Mac-1 is composed of the subunits CD11b and CD18 and is induced during inflammation as well. PECAM-1 mediates the migration of monocytes and other immune cells into inflamed tissues through interaction with vascular endothelial cells. CD44 interaction of leukocytes with hyaluronan in the extracellular matrix is induced by inflammation. VLA-4 is another integrin expressed on lymphocytes that plays a role in adhesion through interaction with its adhesion partner on endothelial cells, VCAM-1.
